Organism: Homo sapiens
Source: UniBind robust binding sites (part 2 of 12)
Method: ChIP-seq peaks with a well-placed motif match, within 1000 bases of a transcription start site; from most of the collection's experiments

Genes with a site, most supported first, continued:
TCEA2, APP, APP-DT, USP16, AF129075.2, ENSG00000156273, SCAF4, TTC3, PIGP, AP001432.1, VPS26C, AP001412.1, HMGN1, PRDM15, LOC101928796, PEX26, AC016027.1, ENSG00000288683, DGCR6L, AC007663.3, SNAP29, PI4KA, MAPK1, CABIN1, CRYBB2P1,
HPS4, SRRD, TTC28-AS1, ZNRF3, YWHAH-AS1, Z82244.2, Z95114.4, GCAT, CSNK1E, TAB1, TEF, PHF5A, POLR3H, SAMM50, TBC1D22A, PIM3, MAPK12, BRK1, TSEN2, UBE2E2, UBE2E2-DT, MLH1, EPM2AIP1, SLC25A38, AC104850.2,
SEC22C, AC006058.3, DHX30, MAP4, SLC25A20, APEH, GNAI2, HYAL2, RASSF1, RASSF1-AS1, ENSG00000272762, WDR82, AC097015.1, MAGI1, SLC25A26, MITF, GBE1, ZBTB11, ZBTB11-AS1, ABHD10, MIX23, FAM162A, SEC61A1, ISY1, ISY1-RAB43,
ENSG00000288996, ANAPC13, CEP63, ENSG00000288700, GK5, U2SURP, U2SURP-AS1, SLC33A1, ENSG00000284952, LOC105374174, GMPS, SKIL, FNDC3B, ZMAT3, POLR2H, RFC4, MELTF-AS1, DLG1, DLG1-AS1, UVSSA, SLBP, TNIP2, FBXL5, LDB2, MED28,
MED28-DT, PI4K2B, SMIM20, SMIM14, SMIM14-DT, UCHL1, UCHL1-DT, NFXL1, SRD5A3, ENSG00000288695, CRACD, UTP3, GRSF1, ANKRD17, ANKRD17-DT, RCHY1, THAP6, NUP54, ENSG00000286074, SEPTIN11, ENSG00000289586, CCNI, ENSG00000289496, BMP2K, BMP2K-DT,
PRDM8, PRDM8-AS1, PLAC8, COQ2, ENSG00000289532, RAP1GDS1, ENSG00000214559, MTTP, TRMT10A, H2AZ1, ENSG00000245322, SLC9B2, SEC24B, SEC24B-AS1, ELOVL6, AP1AR, ENSG00000260526, CAMK2D, SEC24D, MAD2L1, ENSG00000250938, AFG2A, NUDT6, SPRY1, MFSD8,
ABHD18, LARP1B, OTUD4, ENSG00000288637, C4orf46, SAP30, SLC9A3-OT1, ENSG00000225138, BRD9, TRIP13, MRPL36, LINC02236, CMBL, ENSG00000250106, RAD1, BRIX1, SLC1A3, NUP155, ENSG00000177738, ENSG00000251131, MRPS30, MTREX, DHX29, PDE4D, AK6,
RAD17, TAF9, BTF3, ENSG00000272525, ARSK, SKIC3, RFESD, RHOBTB3, RGMB, RGMB-AS1, FBXL17, ENSG00000286503, RAPGEF6, VDAC1, AC008608.2, UBE2B, ENSG00000273345, CAMLG, APBB3, SLC35A4, NR3C1, LARS1, ABLIM3, SLC36A1, CLINT1,
PWWP2A, CREBRF, RAB24, PRELID1, CANX, PSMG4, MCUR1, TDP2, ACOT13, H2BC6, ENSG00000283064, H4C8, LINC00240, ZSCAN12, ENSG00000225173, LINC01623, PPP1R11, ABCF1, ENSG00000290047, MRPS18B, PPP1R10, TUBB, GTF2H4, ENSG00000288473, ZBTB12,
BRD2, SNRPC, SRSF3, MTCH1, RPL7L1, KLHDC3, MEA1, SRF, ZNF318, ENSG00000287055, HSP90AB1, MCM3, KIAA1586, LMBRD1, PHIP, AL356776.2, ELOVL4, LOC124901351, USP45, LIN28B, BEND3, FOXO3, WASF1, CDC40, SLC60A2,
SLC60A2-DT, GOPC, CEP85L, MYB, MAP3K5, SCAF8, ARID1B, LOC115308161, ENSG00000112541, PDCD2, LOC105375118, TMEM184A, PSMG3, PSMG3-AS1, MRM2, NUDT1, ENSG00000286192, FOXK1, RPA3, POLR1F, CDCA7L, TOMM7, ENSG00000286703, PALS2, ENSG00000237004,
HERPUD2, HERPUD2-AS1, EEPD1, MATCAP2, C7orf25, DDX56, TNS3, LINC00174, LINC03011, TMEM248, BUD23, DNAJC30, GTF2IRD1, YWHAG, SRI, AC003991.1, SLC25A13, ASNS, ZNF789, PRKRIP1, ENSG00000290830, ALKBH4, LRWD1, MIR5090, CAPZA2,
ENSG00000004866, ING3, ZNF800, AHCYL2, STMP1, SLC37A3, NDUFB2, NDUFB2-AS1, ZNF783, LOC728743, LINC01003, ERI1, MTUS1, SLC39A14, SLC25A37, DPYSL2, NRG1, MAK16, EIF4EBP1, ASH2L, SLC20A2, SMIM19, PRKDC, MCM4, SNAI2,
ENSG00000288761, MYBL1, LACTB2, XKR9, ENSG00000285579, EYA1, NBN, RUNX1T1, RPL30, ENSG00000288752, CTHRC1, OXR1, EMC2, EBAG9, EBAG9UORF, SQLE, SQLE-DT, CYRIB, ENSG00000253720, ASAP1, TSNARE1, THEM6, LNCOC1, AC108002.1, MINCR,
EEF1D, TIGD5, PLEC, PSIP1, CHMP5, BAG1, VCP, GRHPR, POLR1E, EXOSC3, ALDH1B1, APBA1, AL162412.1, PSAT1, PTCH1, AL161729.1, AL359710.1, NR4A3, RAD23B, TXN, ECPAS, KIAA1958, ENSG00000230185, WDR31, C5,
GOLGA1, AL161731.1, TOR2A, ODF2, ABL1, SURF4, STKLD1, LINC02846, QSOX2, GPSM1, DKFZP434A062, SNAPC4, NALT1, MIR4674, PHPT1, ENSG00000288873, SAPCD2, DPP7, TUBB4B, PPP2R3B, AL732314.6, PRDX4, EIF2S3, BCOR, FTSJ1,
FAM120C, SPIN4, SNX12, ZMYM3, NONO, PGK1, ATP7A, ENSG00000248503, TIMM8A, BTK, RPL36A, RPL36A-HNRNPH2, STAG2, ENSG00000232412, UTP14A, FIRRE, IRAK1, MIR718, HES4, ATAD3A, SSU72, SSU72-AS1, KCNAB2, PLEKHG5, DNAJC11,
CAMTA1, PER3, PARK7, TMEM201, PGD, BX284668.6, ENSG00000290122, ENSG00000290096, ALDH4A1, SH2D5, AL663074.1, HP1BP3, ZBTB40, AUNIP, AL033528.2, PAFAH2, ZNF593, C1orf232, CEP85, AL512408.1, RPA2, TRNAU1AP, TMEM39B, AL445248.1, ZMYM6,
ZMYM1, ENSG00000271741, SFPQ, ZMYM4, NCDN, KIAA0319L, TRAPPC3, MEAF6, INPP5B, ZMPSTE24, ENSG00000259943, ENSG00000272145, ST3GAL3, ENSG00000236200, RNU5F-1, LINC01144, TOE1, MUTYH, PIK3R3, CMPK1, KTI12, AL445685.1, ENSG00000285839, BTF3L4, CC2D1B,
AL513218.2, NDC1, LOC101926907, ENSG00000290013, FGGY, HSD52, ITGB3BP, EFCAB7, DNAI4, MIER1, ENSG00000289394, AL353771.1, AL513166.1, ENSG00000289881, HS2ST1, LMO4, PKN2-AS1, PKN2, GTF2B, RPAP2, GLMN, RPL5, ALG14, TLCD4, TRMT13,
SASS6, DPH5, DPH5-DT, CLCC1, INKA2, INKA2-AS1, TRIM45, WDR3, GDAP2, MCL1, RFX5, RFX5-AS1, ILF2, FLAD1, ADAM15, SCAMP3, MSTO1, GON4L, MEX3A, NAXE, NTRK1, KIRREL1, PIGM, HSPA6, TMCO1,
CD247, PRRC2C, ZBTB37, GAS5, CACYBP, LOC105371622, FAM20B, TOR3A, ENSG00000273004, TIMM17A, TMEM183A, PPFIA4, ENSG00000288934, PPP1R15B, CD55, HHAT, LINC00467, ENSG00000287033, SLC30A1, DTL, INTS7, PPP2R5A, LINC02608, ATF3, EPRS1,
RAB3GAP2, MIA3, AIDA, BROX, CNIH3, CNIH3-AS2, LBR, SRP9, C1orf35, RNF187, ENSG00000279306, RHOU, RAB4A, RAB4A-AS1, ABCB10, TBCE, LOC124904559, DESI2, SCCPDH, USP6NL, USP6NL-AS1, SEPHS1, ENSG00000289585, CDNF, HSPA14,
MSANTD7, ARL5B, AL358780.1, DNAJC1, BMI1, AL160291.1, WAC, ENSG00000254635, PARGP1, TIMM23, MAPK8, ARHGAP22, TIMM23B-AGAP6, TIMM23B, PARG, WASHC2A, WASHC2EP, TFAM, FAM13C, ATOH7, TYSND1, ENSG00000289592, DNAJB12, MICU1, ZMIZ1-AS1,
PPIF, IFIT5, SLC35G1, CC2D2B, ENTPD1-AS1, CCNJ, ZNF518A, AC021037.1, TM9SF3, AL355490.2, PGAM1, SLC25A28, ENSG00000260475, LDB1, PSD, CNNM2, LOC107984265, NT5C2, SFR1, GPAM, TCF7L2, CASP7, PRDX3, TACC2, BUB3,
FAM53B, AL157888.1, C10orf143, STK32C, LRRC27, TUBGCP2, GATD1, GATD1-DT, TSPAN4, TOLLIP, RRP8, ILK, AC091564.2, DENND5A, SBF2, MICAL2, METTL15, RCN1, LDLRAD3, PHF21A, NR1H3, ACP2, FNBP4, SLC43A1, LINC02739,
OSBP, CPSF7, SDHAF2, ENSG00000256591, TAF6L, AP001160.2, ZNHIT2, AP003068.3, SLC25A45, ENSG00000290057, RELA, RELA-DT, YIF1A, SLC29A2, RBM14, RBM14-RBM4, NDUFV1, NDUFV1-DT, UNC93B1, IGHMBP2, MRPL21, CTTN, ENSG00000246889, AP003717.4, RNF169,
ENSG00000255136, ARRB1, NDUFC2, NDUFC2-KCTD14, CCDC83, ENSG00000279742, CEP295, CEP57, DCUN1D5, CFAP68, FDXACB1, ENSG00000258529, DLAT, PIH1D2, NKAPD1, BUD13, BUD13-DT, PAFAH1B2, ENSG00000254678, AP001267.2, KMT2A, DDX6, AP004609.3, HMBS, H2AX,
USP2-AS1, HSPA8, GSEC, VPS26B, NCAPD3, RAD52, ADIPOR2, DCP1B, AC005342.1, CD27-AS1, TAPBPL, ENSG00000255966, GAPDH, ZNF384, ENSG00000289303, ENSG00000111671, ATN1, CDKN1B, DDX47, TM7SF3, PPFIBP1, KLHL42, MANSC4, DNM1L, GXYLT1,
PRICKLE1, SLC38A2, CACNB3, BCDIN3D, AQP6, SMARCD1, COX14, AC074032.1, CERS5, POU6F1, ACVR1B, CSAD, ZNF740, SLC61A1, TARBP2, AC023509.3, ENSG00000289854, MYL6, MYL6B-AS1, SMARCC2, AC073896.4, CS, ENSG00000257303, BAZ2A, COXFA4L2,
DDIT3, SRGAP1, SLC35E3, METTL25, CCDC59, NDUFA12, TMPO, TMPO-AS1, PARPBP, HCFC2, GLT8D2, TXNRD1, SLC41A2, TMEM263, PRDM4, ATP2A2, ARPC3, HRK, PRKAB1-AS1, PRKAB1, RAB35, RAB35-AS1, DYNLL1, SRSF9, CABP1,
C12orf43, AC084018.1, LINC02985, AC073578.2, AC137590.2, EP400P1, DDX51, NOC4L, ENSG00000280311, PXMP2, POLE, ENSG00000256632, ZNF140, ENSG00000234772, B3GLCT, SUGT1P3, TPT1, ENSG00000170919, FNDC3A, RCBTB1, AL137060.3, DHRS12, ENSG00000231856, NEK3, DIS3,
PIBF1, MYCBP2, LOC127898562, RBM26, RBM26-AS1, TEX30, CARS2, ARHGEF7, PIP4P1, HNRNPC, MRPL52, HECTD1, SPTSSA, POLE2, ERO1A, GMFB, KTN1, KTN1-AS1, FNTB, PALS1, SRSF5, PTGR2, ENSG00000258653, ALDH6A1, LIN52,
YLPM1, NEK9, AL049780.2, STON2, ZC3H14, FOXN3, RPS6KA5, ATXN3, AK7, TRMT61A, ENSG00000260285, BRF1, PACS2, MTA1, MTA1-DT, UBE3A, BAHD1, VPS18, MAPDA, LCMT2, PDIA3, CATSPER2P1, AC051619.6, DUT, DUT-AS1,
NEDD4, ADAM10, ENSG00000286897, SPG21, CILP, MYO9A, SENP8, HEXA, HEXA-AS1, ENSG00000260729, ARIH1, ENSG00000261423, STOML1, AC090826.2, CHRNA5, ABHD17C, TICRR, MEF2A, SNRPA1, SNRPA1-DT, POLR3K, SNRNP25, CAPN15, MCRIP2, EME2,
MRPS34, TBL3, ENSG00000277602, MLST8, E4F1, ECI1, RNPS1, TEDC2-AS1, ENSG00000289222, FLYWCH1, HCFC1R1, THOC6, LINC01569, PAM16, HMOX2, NMRAL1, ZNF500, ZC3H7A, AC010654.1, RRN3, ENSG00000260735, SMG1, UQCRC2, AC092119.2, GGA2,
SGF29, AC020765.2, AC009133.4, ENSG00000288983, SRCAP, SRCAP-AS1, BCL7C, MIR762, AC135048.2, BCKDK, ARMC5, AC026471.1, GPT2, DNAJA2, DNAJA2-DT, NETO2, HEATR3, ENSG00000259843, AKTIP, RPGRIP1L, FTO, NLRC5, ENSG00000288753, CFAP263, NOL3,
ATP6V0D1, ATP6V0D1-DT, CENPT, ENSG00000261884, TANGO6, PDF, WWP2, PSMD7, PSMD7-DT, MPHOSPH6, ENSG00000261029, GSE1, SLC7A5, ENSG00000260420, CDK10, LINC02166, FANCA, DEF8, GEMIN4, DBIL5P, ABR, ZNF232-AS1, ZNF232, SENP3, PER1,
MYH10, ELAC2, HS3ST3A1, COX10, COX10-DT, ENSG00000239203, NT5M, AC124066.1, LINC03146, POLDIP2, VMA12, ENSG00000258924, SARM1, TLCD1, DHRS13, TAOK1, AC068025.1, MIR4523, BLMH, COPRS, TADA2A, DUSP14, EPOP, PLXDC1, THRA,
MLX, TUBG1, RETREG3, CNTNAP1, EZH1, SLC25A39, LOC124904009, CCDC43, ENSG00000279879, GJC1, MAPT, CBX1, ATP5MC1, ZNF652, ZNF652-AS1, SPOP, C17orf67, TRIM37, LOC124904039, SNORD104, SNHG25, SNORA50C, ENSG00000281311, AMZ2P1, PRKCA,
AC005332.1, RPL38, NUP85, MRPS7, GGA3, MIF4GD, MIF4GD-DT, SLC25A19, MIR3678, CASKIN2, H3-3B, UNK, MIR4738, SRP68, MXRA7, AC005837.4, LOC400622, CYTH1, EIF4A3, ENSG00000279259, OXLD1, CCDC137, HGS, ARL16, AC139530.1,
ENSG00000262660, MRPL12, NDUFV2, ENSG00000265257, ENSG00000288939, ANKRD12, NDUFV2-AS1, ENSG00000263627, VAPA, PSMG2, RBBP8, AC090912.1, MIR4741, CABLES1, KCTD1, ZNF24, ARK2C, SMAD2, ME2, NARS1, ZNF532, AC064801.1, DOK6, ADNP2, MADCAM1,
CDC34, NDUFS7, RPS15, MEX3D, BTBD2, PLEKHJ1, SF3A2, MIR6789, ZNF77, PIAS4, UBXN6, INSR, ENSG00000167774, RPS28, NDUFA7, ZNF558, MBD3L1, AC008734.2, ZNF317, DNMT1, TYK2, LDLR, ELOF1, CALR, NFIX,
ADGRE3, ZNF333, CHERP, AC008764.6, MED26, ENSG00000141979, GTPBP3, DPY19L3, DPY19L3-DT, CEBPA, CEBPA-DT, LSM14A, GPI, NFKBID, ZNF567, ENSG00000225975, ENSG00000267422, TSLIG3C, C19orf47, ZNF574, ENSG00000289115, IRGQ, ZNF180, ERCC1, VASP,
QPCTL, SNRPD2, CCDC9, AC008532.1, ZNF114, ENSG00000268186, SYNGR4, VRK3, ZNF473, ENSG00000142539, PPP2R1A, MYADM, ENSG00000228323, MBOAT7, TSEN34, RPL28, ZNF580, ZNF581, ZNF551, ENSG00000269026, ZSCAN22, LOC105372480, ZNF497, ENSG00000268230, ENSG00000269054,
EIPR1, SOX11, ENSG00000224128, YWHAQ, VSNL1, SMC6, GEN1, SDC1, EMILIN1, MPV17, PPM1G, ZNF512, ENSG00000259080, BABAM2, RBKS, LCLAT1, MEMO1, PRKD3, PRKD3-DT, EML4-AS1, LRPPRC, ENSG00000288707, SPTBN1, RTN4, CCDC88A,
BCL11A, USP34, USP34-DT, SERTAD2, CEP68, LINC02245, GFPT1, SNRPG, ATP6V1B1-AS1, ALMS1, ENSG00000285068, DUSP11, DCTN1, C2orf81, WDR54, ENSG00000159239, PCGF1, USP39, EIF2AK3, ZNF514, TMEM127, CIAO1, RNF149, MAP4K4, FHL2,
MTLN, ANAPC1, TMEM177, POLR2D, FAM168B, ZEB2, RND3, FMNL2, WDSUB1, PSMD14-DT, FASTKD1, SLC25A12, PDK1, ENSG00000225205, MAP3K20, LINC01116, LINC01117, DNAJC10, ASNSD1, ASDURF, ENSG00000286165, MYO1B, MYO1B-AS1, SLC39A10, GTF3C3,
PGAP1, ANKRD44, ENSG00000225979, FTCDNL1, SPATS2L, ABI2, METTL21A, KANSL1L, AC006994.2, TTLL4, NHEJ1, CNPPD1, ENSG00000290093, DNPEP, DNPEP-AS1, SPEGNB, SERPINE2, AGAP1, LRRFIP1, PER2, ENSG00000283635, DTYMK, D2HGDH, AC114730.1, ENSG00000233806,
SRXN1, SCRT2, ENSG00000270299, SDCBP2, SDCBP2-AS1, NSFL1C, PTPRA, ITPA, ENSG00000289494, ATRN, ADISSP, PRNP, SNAP25, KIF16B, TTLL9, POFUT1, PLAGL2, PIGU, RBM39, ENSG00000289872, PHF20, AL035420.1, NORAD, RBL1, AL136172.1,
RALGAPB, NCOA3, ENSG00000274760, SLC9A8, RNF114, AURKA, CSTF1, NELFCD, ENSG00000285091, ADRM1, AL357033.3, MRGBP, GID8, ENSG00000268858, USP25, MIR99AHG, CXADR, RWDD2B, TIAM1, PAXBP1, EPCIP-AS1, IFNAR1, ENSG00000289238, HLCS-AS1, DYRK1A,
AP001437.1, AP001437.2, ZNF295-AS1, ZBTB21, PKNOX1, LSS, MCM3AP-AS1, SEPTIN5, SEPT5-GP1BB, COMT, MIR3618, MIR1306, CHCHD10, MIF, PITPNB, ENSG00000277460, TTC28, RHBDD3, EWSR1, MORC2, TUG1, TXN2, MICALL1, MIEF1, C22orf46P,
MCAT, PARVB, TRCR1, TRABD, TUBGCP6, ENSG00000288871, THUMPD3-AS1, MTMR14, VGLL4, IQSEC1, HACL1, SGO1, ENSG00000231304, CRTAP, ACVR2B, SS18L2, ZBTB47, ENSG00000230084, TMEM158, PTPN23, PTPN23-DT, ELP6, RHOA, TCTA, ENSG00000290318,
RAD54L2, PARP3, RRP9, NEK4, SLMAP, PXK, KBTBD8, AC020655.1, ENSG00000163602, SHQ1, FILIP1L, NIT2, NFKBIZ, ENSG00000242759, DUBR, SLC35A5, ATG3, CCDC191, QTRT2, TMEM39A, RABL3, GTF2E1, WDR5B, ENSG00000242531, WDR5B-DT,
UMPS, ENSG00000288713, PLXNA1, PODXL2, ENSG00000285600, H1-10, TOPBP1, ENSG00000291042, RYK, SLC35G2, NCK1, NCK1-DT, MRAS, PLS1, DIPK2A, SERP1, DHX36, SSR3, MFSD1, AC080013.5, PPM1L, MCCC1, ABCF3, TMEM41A, TMEM41A-DT,
SENP2, ST6GAL1, OPA1, EEF1A1P23, LOC102724877, PIGX, CEP19, PAK2, RUBCN, LMLN, MAEA, NELFA, FAM193A, STX18, STX18-AS1, MRFAP1, BLOC1S4, TBC1D14, QDPR, LAP3, KLF3, ENSG00000231160, APBB2, LINC00682, COMMD8,
LOC107986277, LOC107986281, CHIC2, ENSG00000287534, KIT, TMEM165, SRD5A3-AS1, CLOCK, SRP72, ENSG00000289393, POLR2B, RUFY3, MTHFD2L, AC093677.2, ABRAXAS1, NUDT9, METAP1, LAMTOR3, TET2, RPL34, RPL34-DT, OSTC, FGF2, PCDH10-DT, SMAD1,
GUCY1A1, NEK1, HAND2-AS1, SPCS3, SPCS3-AS1, ENSG00000289149, CENPU, UFSP2, CFAP96, FAM149A, CLPTM1L, ENSG00000286388, LINC02226, MIR4458HG, AC091965.1, MARCHF6, MARCHF6-DT, ZFR, OXCT1, SETD9, AC008937.1, PLK2, RAB3C, PIK3R1, SLC30A5,
CCNB1, AC010273.2, MAP1B, ENSG00000285804, PTCD2, ANKRD31, HMGCR, AC008897.2, F2R, ENSG00000225407, SCAMP1, SCAMP1-AS1, JMY, HOMER1, MTX3, AC123595.1, AC123595.2, ARRDC3-AS1, CHD1, LOC100289230, SRP19, TMED7, TMED7-TICAM2, PRR16, ALDH7A1,
SHROOM1, HSPA4, AC113410.4, SKP1, JADE2, SAR1B, PCBD2, ENSG00000279799, BRD8, KIF20A, CDC25C, ENSG00000120709, ETF1, ENSG00000289155, PURA, LOC124900193, DPYSL3, HMGXB3, TIGD6, TNIP1, UIMC1, NSD1, DBN1, ZNF354A, MRNIP,
MRNIP-DT, ZFP62, RACK1, SNORD95, BPHL, RPP40, SSR1, TMEM170B, EDN1, SIRT5, DEK, LNC-LBCS, MRS2, GMNN, ENSG00000289447, ZNF391, GABBR1, VARS2, SNHG32, GPSM3, PFDN6, WDR46, KIFC1, CUTA, RPS10,
RPS10-NUDT3, TOMM6, GTPBP2, SLC35B2, ELOVL5, PHF3, ENSG00000230910, LOC127898563, SLC17A5, SENP6, HMGN3, BCKDHB, IBTK, SNX14, PNISR, ENSG00000228506, HACE1, ENSG00000271099, ENSG00000287044, FAM184A, TBC1D32, RNF146, AKAP7, AHI1, AHI1-DT,
AL138916.1, PPIL4, PCMT1, LRP11, RAET1E-AS1, AKAP12, EZR, RSPH3, TAGAP-AS1, SOD2, IGF2R, TBP, LINC03014, LINC03015, AC073957.1, GPR146, CHLSN, INTS1, AC004895.1, DAGLB, ZNF316, HDAC9, OSBPL3, HIBADH, NT5C3A,
DPY19L2P1, RALA, AC004837.4, MPLKIP, SUGCT, UBE2D4, POLR2J4, ENSG00000273432, ENSG00000290872, NUDCD3, FASTKD4, SEC61G, SEC61G-DT, VKORC1L1, GUSB, LOC100996437, POM121, BCL7B, TBL2, PMS2P3, POR, MIR4651, HSPB1, GNAI1, AKAP9,
CYP51A1, CYP51A1-AS1, PON2, DLX6, PDAP1, BUD31, ZKSCAN1, GIGYF1, SERPINE1, FBXL13, ARMC10, ATXN7L1, CBLL1, CBLL1-AS1, DLD, LAMB1, IFRD1, PRRT4, IMPDH1, AKR1B1, CNOT4, FMC1, FMC1-LUC7L2, ZNF212, ATP6V0E2,
ATP6V0E2-AS1, AGAP3, ENSG00000239911, PAXIP1, PAXIP1-DT, RBM33, RBM33-DT, AC009403.2, LMBR1, UBE3C, ESYT2, MFHAS1, MTUS1-DT, ASAH1, ENSG00000245281, REEP4, BMP1, R3HCC1, BNIP3L, SDAD1P1, GSR, DDHD2, AC084024.4, KAT6A, AP3M2,
AC103724.3, VDAC3, FNTA, TCEA1, RPS20, SNORD54, ENSG00000253603, GGH, SLCO5A1, SLCO5A1-AS1, HNF4G, HEY1, LINC01607, ZBTB10, TRIQK, LOC101927245, SYBU, UTP23, FBXO32, ZFAT, ZNF696, PYCR3, CPSF1, AC233992.3, ZNF517,
SMARCA2, RFX3, ENSG00000288963, DMAC1, ZDHHC21, SIGMAR1, RUSC2, GNE, SLC25A51, ENSG00000291061, ZFAND5, ENSG00000288865, UBQLN1, UBQLN1-AS1, KIF27, SPIN1, LOC124902204, BICD2, AOPEP, AL157936.1, ZNF510, AL590705.1, ENSG00000254483, SUGT1P4-STRA6LP, ANKS6,
TMEM245, PRPF4, CDC26, RGS3, PHF19, RAB14, MIR181A2HG, SCAI, ZNF79, NIBAN2, SLC25A25, CIZ1, SLC27A4, CERCAM, SET, TBC1D13, SPOUT1, ENSG00000204055, TOR1A, NUP214, CAMSAP1, ENSG00000238058, TMEM250, RABL6, CCDC183-AS1,
GTPBP6, STS, PUDP, MIR4767, RBBP7, GK, AL592164.2, ENSG00000231566, WDR45, HUWE1, VCF2, FTX, RLIM, CSTF2, BEX3, AMMECR1, RPL39, LOC107985694, HPRT1, LINC00629, SMIM10, ZNF185, SLC35E2B, NADK, NPHP4,
KLHL21, H6PD, LINC02606, MTHFR, CLCN6, MFN2, AL096840.2, MFAP2, PINK1, MIR6084, HSPG2, LINC00339, LINC01635, ENSG00000289694, GALE, PAQR7, UBXN11, DNAJC8, SRSF4, MATN1-AS1, SNRNP40, ZCCHC17, MARCKSL1, GNL2, AL513220.1,
YRDC, C1orf122, NDUFS5, MFSD2A, ZNF684, ENSG00000287587, P3H1, C1orf50, ENSG00000283580, ZNF691, ZNF691-DT, ELOVL1, ENSG00000288772, PTPRF, CCDC24, ERI3, HPDL, NASP, ENSG00000289407, LRRC41, UQCRH, CZIB, CZIB-DT, CYB5R5, MRPL37,
DHCR24, AC096536.2, ENSG00000233203, OMA1, AL035411.3, JUN, MIR6068, PGM1, DNAJC6, WLS, RPF1, SPATA1, GNG5, SSX2IP, LRRC8D, ENSG00000272931, ZNF644, EVI5, DIPK1A, DNTTIP2, PTBP2, MIR137HG, AGL, CDC14A, GPSM2,
TAF13, SARS1, ATXN7L2, AMIGO1, MAGI3, CD58, TTF2, PLEKHO1, CIART, ENSG00000289041, LOC107985203, AL358472.3, PMVK, DPM3, ASH1L, ARHGEF2, MEF2D, PRCC, LRRC71, TAGLN2, DCAF8, DCAF8-DT, PFDN2, NIT1, AL592295.5,
DUSP12, MAEL, ILDR2, MPZL1, BLZF1, NME7, METTL13, RABGAP1L, STX6, RGL1, TSEN15, RGS2, RO60, UCHL5, ZBTB41, ENSG00000290127, C1orf53, IPO9, IPO9-AS1, KLHL12, SLC41A1, ENSG00000286619, PLXNA2, SERTAD4, KCNH1,
ENSG00000234233, ANGEL2, IARS2, MARK1, CNIH4, ENSG00000272562, PARP1, PSEN2, ENSG00000288674, TRIM11, CCSAP, NUP133, ENSG00000223635, TTC13, ARV1, FAM89A, GNPAT, FSAF1, ENSG00000229291, ERO1B, ACTN2, GREM2, FH, ZBTB18, DRC8,
LARP4B, WDR37, IDI1, PITRM1, ANKRD16, FBH1, GATA3-AS1, DCLRE1C, FAM171A1, RSU1, LOC105376435, TRDMT1, VIM, OTUD1, AL512603.2, PRTFDC1, ENSG00000285859, AL512598.1, SVIL-AS1, LOC105376473, SVIL, ZNF438, ITGB1, ITGB1-DT, MIR4683,
ENSG00000287528, CSGALNACT2, CSGALNACT2-DT, NCOA4, CSTF2T, SLC16A9, EGR2, NRBF2, JMJD1C, LRRC20, SLC29A3, VSIR, ASCC1, ANAPC16, SEC24C, LOC124902453, POFUT4, ENSG00000279689, CHCHD1, ENSG00000288823, KAT6B, COMTD1, PRXL2A, PTEN, PANK1-AS1,
HTR7, TBC1D12, LCOR, ZDHHC16, EXOSC1, CNNM1, CUEDC2, BORCS7, ENSG00000270316, AL358790.1, SMNDC1, RBM20, ATRNL1, PDZD8, RAB11FIP2, CASC2, NANOS1, LINC03036, GRK5, IKZF5, ACADSB, OAT, PWWP2B, MIR210, MIR210HG,
DEAF1, TMEM80, CHID1, AP2A2, TOLLIP-DT, KCNQ1OT1, ZNF195, OR51D1, ARFIP2, TIMM10B, ENSG00000283977, ENSG00000289518, ADM, EIF4G2, TEAD1, CYP2R1, RPS13, PIK3C2A, FANCF, CCDC34, BDNF, LOC101929918, TRIM44, TTC17, AC087276.2,
C11orf96, SLC35C1, CRY2, MDK, CSTPP1, PACSIN3, SLC39A13, SLC39A13-AS1, CELF1, TIMM10, TMEM109, TMEM109-DT, VPS37C, TKFC, DDB1, RAB3IL1, MTA2, HNRNPUL2, HNRNPUL2-BSCL2, RCOR2, SF1, EHD1, MRPL49, FAU, NEAT1,
ENSG00000278144, ENSG00000289883, MAP3K11, SNX32, CFL1, FOSL1, BANF1, PACS1, AP006287.2, CTSF, RBM4, ALDH3B1, PDE2A, UCP2, THAP12, GVQW3, GAB2, TENM4, SRSF8, GRIA4, DDX10, ZC3H12C, PTS, REXO2, ZPR1,
HYOU1, VPS11, LOC124902769, DPAGT1, USP2, CLMP, GRAMD1B, DDX25, ZBTB44-DT, ZBTB44, SNX19, FOXM1, RHNO1, TULP3, SCNN1A, ENSG00000269968, MLF2, EMG1, PHB2, ENSG00000290146, ENSG00000214826, LOC374443, APOLD1, DERA, SSPN,
BMAL2, LINC00941, AMN1, AMN1-AS1, KIF21A, YAF2, DDX23, MCRS1, RACGAP1, SCN8A, NR4A1, TNS2, TNS2-AS1, AAAS, PCBP2, MAP3K12, PA2G4, ZC3H10, COQ10A, NACA, PIP4K2C, USP15, MIR6125, PPM1H, AC135279.4,
ENSG00000255866, DYRK2, RAP1B, ENSG00000289173, NUP107, LOC100507250, LGR5, FAABTP, RAB21, TMTC3, CEP290, AMDHD1, CCDC38, ELK3, CFAP54, ASCL1, ALDH1L2, WASHC4, CKAP4, UNG, ANKRD13A, ENSG00000280426, DRC10, TPCN1, FBXO21,
SRRM4, CIT, MLEC, LINC01089, MLXIP, RILPL1, CCDC92, ZNF664, ENSG00000274874, BRI3BP, EP400, ZNF26, LOC101928764, MIPEPP3, LINC00327, RNF6, AL138966.2, CDK8, USP12, RASL11A, KATNAL1, USPL1, PDS5B, RFC3, MAB21L1,
CCDC169, CCDC169-SOHLH2, SPART-AS1, SPART, SMAD9, SLC25A30, ENSG00000251015, NUDT15, MED4, ENSG00000176124, INTS6-AS1, INTS6, KLF5, KCTD12, CLN5, ENSG00000283208, ENSG00000289878, GPR180, UGGT2, GGACT, TPP2, EFNB2, AL162497.1, IRS2, AL353704.1,
F10-AS2, UPF3A, TTC5, AL356019.1, PARP2, AL355075.4, RPPH1, ZNF219, THTPA, EMC9, RABGGTA, AL096870.6, AL096870.8, RNU6-8, CFL2, BAZ1A, PSMA6, PNN, DORIP1, ENSG00000258633, KLHL28, TOGARAM1, PRPF39, PRPF39-DT, MIS18BP1,
ENSG00000214900, TRIM9, GPR137C, CNIH1, TRMT5, SLC38A6, SNAPC1, SGPP1, PLEKHG3, GPHN, ENSG00000289626, ACTN1, DCAF5, SUSD6, ENSG00000275630, PCNX1, RBM25, POMT2, GSTZ1, AL162171.1, FOXN3-AS1, CCDC88C, CCDC88C-DT, PPP4R3A, VRK1,
AL160313.1, SLC25A29, TRAF3, BAG5, COA8, ENSG00000256500, KLC1, TEX22, TUBGCP5, GOLGA8A, GPR176, GPR176-DT, BUB1B, EXD1, CHP1, MGA, MFAP1, EIF3J, EIF3J-DT, SLC30A4, ENSG00000179362, GALK2, DIS3L, DIS3L-AS1, RPL4,
ZWILCH, CORO2B, EWSAT1, CELF6, ENSG00000273025, NEO1, CLK3, FAM219B, COMMD4, MAN2C1, ENSG00000260274, AC105137.2, SNUPN, ENSG00000260235, SNX33, LOC101929408, SCAPER, CPEB1, CPEB1-AS1, AP3B2, HDGFL3, AKAP13, DET1, ENSG00000173867, ISG20,
MIR9-3HG, AC133637.2, MESP1, NGRN, ENSG00000275674, ENSG00000289200, ENSG00000288872, NR2F2, LINC02351, ADAMTS17, METTL26, RHOT2, ANTKMT, UBE2I, JPT2, ENSG00000260778, CCNF, CEMP1, MIR3178, ELOB, AC092117.1, LOC101929566, FLYWCH2, NAGPA, METTL22,
HAPSTR1, MIR193BHG, NTAN1, ABCC1, SYT17, GPRC5B, NDUFAB1, RBBP6, LOC112694756, MAPK3, CD2BP2, ENSG00000260219, SEPHS2, ZNF764, FBRS, PHKG2, SETD1A, AC135048.3, ZNF646, RUSF1, RUSF1-DT, ENSG00000260281, LOC105371240, PSME3IP1, RSPRY1,
KIFC3, PDP2, E2F4, HSD11B2, AC009061.1, AC020978.4, AARS1, DDX19B, MTSS2, TMEM231, ENSG00000289067, CMIP, MBTPS1, ENSG00000260018, ZCCHC14, ZFPM1, RNF166, GALNS, TRAPPC2L, ZNF778-DT, VPS9D1, MC1R, TUBB3, AC092143.2, LIAT1,
LOC105371430, TLCD3A, YWHAE, WDR81, RNF167, SLC25A11, PFN1, CAMTA2, AC004771.3, TXNDC17, KIAA0753, LOC122526780, ELP5, CTDNEP1, CYB5D1, ENSG00000280046, ENSG00000214999, ENSG00000271002, ENSG00000251537, AC005324.5, FLCN, ENSG00000264187, SREBF1, ALKBH5, ALDH3A2,
SLC46A1, SUPT6H, SDF2, AC010761.2, FAM222B, MYO18A, NSRP1, AC104984.2, hsa-mir-423, MIR423, MIR3184, UTP6, RAD51D, ZNHIT3, CASC3, RARA, ODAD4, KCNH4, STAT5B, TUBG2, PLEKHH3, CNTD1, COA3, ENSG00000261514, WNT3,
FAM117A, XYLT2, LRRC59, ANKRD40, NOG, TRIM25, AC015912.3, CUEDC1, BCAS3, LINC02875, MED13, ENSG00000289293, MAP3K3, TEX2, WIPI1, ABCA5, USH1G, OTOP2, CDR2L, TRIM47, RNF157, AANAT, UBE2O, MGAT5B, TEPSIN,
NDUFAF8, BAHCC1, FAAP100, PCYT2, MAFG, MILIP, SLC16A3, HEXD, OGFOD3, WDR45B, ENSG00000279613, TYMS, ENSG00000176912, TGIF1, GACAT2, ESCO1, RMC1, SS18, TRAPPC8, NOL4, MAPRE2, INO80C, ENSG00000267140, ENSG00000289891, LOC105372126,
PMAIP1, TIMM21, FBXO15, PTGR3, ZNF236, ZNF236-DT, PWWP3A, C19orf25, PLK5, AC027307.1, IZUMO4, MOB3A, GADD45B, ZNF555, NCLN, FZR1, APBA3, MRPL54, ZBTB7A, ANKRD24, TIPE1, MYDGF, HSD11B1L, MICOS13, ENSG00000289543,
RANBP3, RANBP3-DT, CLPP, AC011491.3, SLC25A23, TIMM44, AC010336.8, HNRNPM, ENSG00000279827, MRPL4, AC114271.1, RAVER1, CDC37, MIR1181, KRI1, TMED1, C19orf38, ENSG00000267082, SWSAP1, AC024575.1, PRKCSH, ODAD3, ZNF627, JUNB, PRDX2,
THSD8, MAST1, GADD45GIP1, C19orf53, AC008686.1, ASF1B, ADGRL1-AS1, DNAJB1, TECR, MIR639, BRD4, LOC124904643, AC005785.1, AKAP8, RAB8A, MVB12A, AC010319.3, PGLS, PGLS-DT, ELL, KXD1, CRTC1, COPE, DDX49, SUGP1,
MAU2, ZNF253, CEBPG, ZNF181, AC020910.5, USF2, KMT2B, ARHGAP33, ZFP82, ZNF540, SIPA1L3, WDR87, FBXO17, AC011455.6, TIMM50, DLL3, SERTAD3, ERF, PAFAH1B3, PRR19, ZNF576, SRRM5, TOMM40, ENSG00000267282, PPP1R37,
NKPD1, FOSB, ENSG00000279407, FBXO46, SYMPK, ENSG00000279161, MIR3190, MIR3191, BBC3, LOC124904731, KPTN, ENSG00000268061, TMEM143, FTL, C19orf73, RRAS, AP2A1, FUZ, TBC1D17, CLEC11A, ENSG00000268889, ZNF331, ZNF8-ERVK3-1, ZNF8-DT, ZNF8,
ENSG00000252211, MZF1, RPL23AP79, AC108025.1, ID2-AS1, ID2, TAF1B, KLF11, ROCK2, LPIN1, SELENOI, ADGRF3, SNX17, IFT172, LINC01460, GALNT14, HNRNPLL, PREPL, CAMKMT, CALM2, ENSG00000273269, CHAC2, RPS27A, CLHC1, FANCL,
AC007250.1, LOC107985767, ENSG00000289855, CCT4, MDH1, WDPCP, UGP2, ENSG00000289943, VPS54, ENSG00000288986, C1D, C2orf42, NAGK, AC007881.3, SMYD5, FBXO41, AUP1, HTRA2, MRPL19, SH2D6, AC062037.3, TMEM150A, POLR1A, PTCD3, CHMP3,
RPIA, KCNIP3, CNNM4, MIR5696, UXS1, AC017002.6, TMEM185B, RNU4ATAC, ENSG00000265451, SFT2D3, SMPD4, ENSG00000234398, SMPD4BP, MZT2A, R3HDM1, ZRANB3, ARL6IP6, PRPF40A, TANC1, RBMS1, PSMD14, PHOSPHO2, CFAP210, TLK1, DLX1,
HOXD9, LOC105373757, OSBPL6, PRKRA, PJVK, UBE2E3, ENSG00000236153, CERKL, NEUROD1, INPP1, STK17B, MOB4, LOC101927687, C2orf69, KCTD18, NRP2, PIKFYVE, BARD1, SNHG31, MARCHF4, USP37, CNOT9, FEV, DNAJB2, ASIC4,
OBSL1, ACSL3, RHBDD1, ENSG00000290086, LINC00471, ENSG00000237126, ERFE, COPS9, GPC1, CAPN10, CAPN10-DT, CRLS1, MCM8-AS1, SLX4IP, CFAP61, CRNKL1, LINC01431, GINS1, NINL, NOL4L, DNMT3B, MAPRE1, PXMP4, ZNF341, LOC124904890,
EIF2S2, NCOA6, SRC, AL109614.1, OSER1, OSER1-DT, TP53RK, ENSG00000271784, PREX1, ARFGEF2, KCNB1, LINC01270, GNAS, FAM217B, PPP1R3D, PSMA7, SS18L1, AL357033.1, LOC105372725, ENSG00000273154, NCAM2, ATP5PF, GABPA, TIAM1-AS1, ENSG00000159216,
CBR1, ENSG00000289001, LCA5L, SH3BGR, MIR6070, TRAPPC10, CFAP410, AP001062.2, SLX9, LINC01547, C21orf58, DIP2A, ENSG00000289421, TXNRD2, LOC107985532, MIR301B, RSPH14, RAB36, KIAA1671, TFIP11, TFIP11-DT, TPST2, XBP1, Z93930.2, NIPSNAP1,
SMTN, DRG1, SFI1, PISD, TRIOBP, ANKRD54, GTPBP1, CBX6, SGSM3, TCF20, RTL6, ATXN10, CHKB, CHKB-DT, CRBN, SETD5, OGG1, TAMM41, SLC4A7, AZI2, ZCWPW2, ENSG00000283563, CMTM7, CLASP2, VILL,
ENSG00000284669, CTNNB1, ULK4, ENSG00000289558, SNRK, ANO10, SACM1L, ENSG00000230530, KIF9, KLHL18, DALRD3, CAMKV, RBM6, HEMK1, CISH, MAPKAPK3, DCAF1, NISCH, UQCC5, TASOR, ABHD6, KCTD6, AC116036.2, THOC7, SCAANT1,
FOXP1, LINC00870, ARL6, TFG, NXPE3, BOC, ZDHHC23, AC128687.2, B4GALT4, ARHGAP31-AS1, EAF2, IQCB1, KPNA1, LOC107984000, SEMA5B, TXNRD3, GATA2, RPN1, ENSG00000206417, FAM86HP, CDV3, FAIM, SLC25A36, RASA2, RNF7,
ENSG00000285558, TFDP2, XRN1, HPS3, RNF13, EIF2A, ENSG00000289409, RSRC1, ENSG00000260572, ENSG00000206120, MECOM, PHC3, EIF2B5, ENSG00000272721, CAMK2N2, MAGEF1, LOC107986163, EIF4A2, AC112907.3, DYNLT2B, TM4SF19-AS1, ENSG00000272741, AC092933.2, FYTTD1, IDUA

Transcription factor: MYCN (MYCN proto-oncogene, bHLH transcription factor)
